microRNA set: synaptic membrane
Species: Mus musculus
Database: miEAA, miRPathDB GO Cellular component mature

microRNAs (8):
- mmu-miR-142a-5p
- mmu-miR-1b-3p
- mmu-miR-208a-3p
- mmu-miR-208b-3p
- mmu-miR-3097-5p
- mmu-miR-3964
- mmu-miR-471-3p
- mmu-miR-499-5p
